rno-miR-1-5p
Rattus norvegicus, miRDB v6.0

Method: targets predicted by MirTarget, scored from 50 to 100; a score above 80 is most likely real

Predicted targets, score 80 to 90 (45):
- Trhde (thyrotropin-releasing hormone degrading enzyme)
- Tmem178b (transmembrane protein 178B)
- Rap1a (RAP1A, member of RAS oncogene family)
- Dsel (dermatan sulfate epimerase-like)
- Hdc (histidine decarboxylase)
- Spmap2l (sperm microtubule associated protein 2 like)
- Agfg1 (ArfGAP with FG repeats 1)
- Rad21 (RAD21 cohesin complex component)
- Apold1 (apolipoprotein L domain containing 1)
- Bpifc (BPI fold containing family C)
- Strn4 (striatin 4)
- Dspp (dentin sialophosphoprotein)
- Cavin2 (caveolae associated protein 2)
- Itga6 (integrin subunit alpha 6)
- Usp25 (ubiquitin specific peptidase 25)
- Alas1 (5'-aminolevulinate synthase 1)
- Slc33a1 (solute carrier family 33 member 1)
- Kitlg (KIT ligand)
- Lrp1 (LDL receptor related protein 1)
- Sec16b (SEC16 homolog B, endoplasmic reticulum export factor)
- Myd88 (MYD88, innate immune signal transduction adaptor)
- Slfn4 (schlafen family member 4)
- Tnfrsf10b (TNF receptor superfamily member 10b)
- Vps35 (VPS35 retromer complex component)
- Cdca4 (cell division cycle associated 4)
- Il20ra (interleukin 20 receptor subunit alpha)
- Lmln (leishmanolysin like peptidase)
- Grem2 (gremlin 2, DAN family BMP antagonist)
- Sec22b (SEC22 homolog B, vesicle trafficking protein)
- Dhrs7 (dehydrogenase/reductase 7)
- Tpsb2 (tryptase beta 2)
- Mdfic (MyoD family inhibitor domain containing)
- Ccdc47 (coiled-coil domain containing 47)
- Sema5a (semaphorin 5A)
- Cggbp1 (CGG triplet repeat binding protein 1)
- Nexmif (neurite extension and migration factor)
- Prl2a1 (prolactin family 2, subfamily A, member 1)
- Odf2l (outer dense fiber of sperm tails 2-like)
- Shroom2 (shroom family member 2)
- Ptges3l1 (prostaglandin E synthase 3-like 1)
- Col1a1 (collagen type I alpha 1 chain)
- Sik1 (salt-inducible kinase 1)
- Aarsd1 (alanyl-tRNA synthetase domain containing 1)
- Niban3 (niban apoptosis regulator 3)
- Brox (BRO1 domain and CAAX motif containing)

Predicted targets, score 90 to 100 (36):
- Mon2 (MON2 regulator of endosome-to-Golgi trafficking)
- Slco1a4 (solute carrier organic anion transporter family, member 1a4)
- Lypd8l2 (LY6/PLAUR domain containing 8 like 2)
- G3bp1 (G3BP stress granule assembly factor 1)
- Bmp5 (bone morphogenetic protein 5)
- Gpr6 (G protein-coupled receptor 6)
- Sbk2 (SH3 domain binding kinase family, member 2)
- B4galt6 (beta-1,4-galactosyltransferase 6)
- Tmem215 (transmembrane protein 215)
- E2f1 (E2F transcription factor 1)
- Ggps1 (geranylgeranyl diphosphate synthase 1)
- Xpo4 (exportin 4)
- Gabrb3 (gamma-aminobutyric acid type A receptor subunit beta 3)
- Raet1l (retinoic acid early transcript 1L)
- Higd2a (HIG1 hypoxia inducible domain family, member 2A)
- Jag1 (jagged canonical Notch ligand 1)
- Hsph1 (heat shock protein family H (Hsp110) member 1)
- Slf2 (SMC5/6 complex localization factor 2)
- Jade1 (jade family PHD finger 1)
- Zfr (zinc finger RNA binding protein)
- Unc13c (unc-13 homolog C)
- Tenm3 (teneurin transmembrane protein 3)
- Zfp292 (zinc finger protein 292)
- Dipk2a (divergent protein kinase domain 2A)
- Atp2b4 (ATPase plasma membrane Ca2+ transporting 4)
- Eaf1 (ELL associated factor 1)
- Cd69 (Cd69 molecule)
- Eef1e1 (eukaryotic translation elongation factor 1 epsilon 1)
- Mcemp1 (mast cell-expressed membrane protein 1)
- Skp2 (S-phase kinase associated protein 2)
- Dab2ip (DAB2 interacting protein)
- Jrkl (JRK-like)
- Etaa1 (ETAA1 activator of ATR kinase)
- Smoc2 (SPARC related modular calcium binding 2)
- Slc7a11 (solute carrier family 7 member 11)
- Nr1d2 (nuclear receptor subfamily 1, group D, member 2)

Transcript models since retired from RefSeq, score 80 or more (1):
- NM_001107268
